GO term: microtubule-based process
Species: Canis lupus familiaris
Database: Gene Ontology annotations
Description: Any cellular process that depends upon or alters the microtubule cytoskeleton, that part of the cytoskeleton comprising microtubules and their associated proteins.
Identifier: GO:0007017
Parent terms: is a cellular process
Child terms with annotated genes: microtubule cytoskeleton organization (463); microtubule-based movement (319); microtubule organizing center organization (74); spindle elongation (15); spindle midzone assembly (7)
Aspect: biological process
Further genes annotated only to more specific terms: 642
Evidence codes: IBA biological aspect of ancestor; IEA electronic annotation

Genes annotated directly (2):
- KIF25 (kinesin family member 25): involved in, IBA; IEA
- MAP3K11 (mitogen-activated protein kinase kinase kinase 11): involved in, IBA; IEA

Genes annotated directly: involved in, IEA (42):
A0A8I3RQM8, A0A8I3NAH7, TUBB4A, DNAH2, PAFAH1B1, DNAJB13, A0A8I3NQY1, LOC119877429, TUBD1, VBP1, LOC478702, KIFC2, TUBB6, A0A8I3S0P8, TUBB4B, LOC477570, RSPH1, KIFAP3, TUBA1C, LOC610636, A0A8I3P0E9, TUBB, DNAH14, TUBB3, DYNLL2,
DYNLL1, A0A8I3PTR8, KIFC3, TUBAL3, TUBE1, TUBA4A, POC1B, TUBA8, TUBG2, A0A8I3RQ17, TUBB1, TUBG1, TUBA5, TUBA1B, LOC608051, A0A8I3NTK6, DNAL4
